Gene set: protracted
Species: Homo sapiens
Database: Harmonizome dataset GeneRIF Biological Term Annotations
Set type: biological term
Association: gene-biological term associations from literature-supported statements describing functions of genes
Measurement: association by literature curation

Genes (12):
- APP (amyloid beta precursor protein)
- CFH (complement factor H)
- DPP6 (dipeptidyl peptidase like 6)
- MDM2 (MDM2 proto-oncogene)
- MEIS1 (Meis homeobox 1)
- MGMT (O-6-methylguanine-DNA methyltransferase)
- SNCA (synuclein alpha)
- THRB (thyroid hormone receptor beta)
- TLR2 (toll like receptor 2)
- TLR3 (toll like receptor 3)
- TLR4 (toll like receptor 4)
- TP53 (tumor protein p53)
